microRNA set: Zic2
Species: Mus musculus
Database: miEAA, miRTarBase mature

microRNAs (5):
mmu-miR-124-5p, mmu-miR-1264-3p, mmu-miR-17-5p, mmu-miR-26a-5p, mmu-miR-335-3p
